# stuffed pharynx WBPhenotype:0001281

Organism: Caenorhabditis elegans
Source: WormEnrichr library Phenotypes WormBase 2018
Set type: genes associated with a phenotype

Genes (9):
abu-15, abu-6, abu-7, abu-8, ceh-28, eat-17, eya-1, hlh-6, tam-1
